Organism: Homo sapiens
Source: MSigDB 2026.2.Hs, GO biological process

Members (6):
- CNTNAP2 (contactin associated protein 2)
- HTT (huntingtin)
- NRXN1 (neurexin 1)
- NRXN2 (neurexin 2)
- SHANK3 (SH3 and multiple ankyrin repeat domains 3)
- STRA6 (signaling receptor and transporter of retinol STRA6)

Set: GOBP_VOCAL_LEARNING
vocal learning
Exact source: GO:0042297
